Organism: Rattus norvegicus
Source: Gene Ontology annotations
Aspect: molecular function
Evidence codes: IBA biological aspect of ancestor; IDA direct assay; IEA electronic annotation; IMP mutant phenotype; ISO sequence orthology; ISS sequence or structural similarity; TAS traceable author statement

Genes annotated directly (10):
- Rheb (Ras homolog, mTORC1 binding): enables, ISS; ISO
- Taok1: enables, IMP PMID:9786855
- Rgcc (regulator of cell cycle): enables, IBA; ISO
- Map3k20: enables, ISS; IEA; ISO
- Stk11: enables, IEA; ISS; IBA; ISO
- Camkk2: enables, TAS PMID:9276695
- Strada (STE20 related adaptor alpha): enables, ISS; ISO
- Epo (erythropoietin): enables, IBA; IEA; ISO
- Agap2 (ArfGAP with GTPase domain, ankyrin repeat and PH domain 2): enables, IDA PMID:11136977; ISO
- Mt3 (metallothionein 3): enables, ISS; IEA; ISO

Genes annotated directly: enables, IBA (11):
- Mob1b
- Mob3a
- LOC100360522 (ribosomal protein P1-like)
- Mob3c
- Rplp1 (ribosomal protein lateral stalk subunit P1)
- Rplp1l1 (ribosomal protein lateral stalk subunit P1 like 1)
- Gprc5c (G protein-coupled receptor, class C, group 5, member C)
- Gprc5d (G protein-coupled receptor, class C, group 5, member D)
- Rgccl1 (regulator of cell cycle like 1)
- Mob1al1
- Mob1a

Genes annotated directly: enables, IEA; ISO (8):
- Ajuba (ajuba LIM protein)
- Ccnq (cyclin Q)
- Map2k1
- Nek9
- Pik3ca (phosphatidylinositol-4,5-bisphosphate 3-kinase, catalytic subunit alpha)
- Prkag2
- Rptor (regulatory associated protein of MTOR, complex 1)
- Wnt11 (Wnt family member 11)

Genes annotated directly: enables, ISO (11):
Hmgb1, Spdya, Mapk8ip2, Nckap1l, Wnk1, Gprc5b, Insr, Tom1l1, Pde8a, Daxx, Cab39

Further genes annotated to more specific terms (99):
Cdk5r1, Ccl5, Cab39l, Map2k2, Angpt4, Abl1, Pak2, Ccnd3, Ddx3x, Ghr, Parp16, Prkcd, Dele1, Egfr, Agrn, Grem1, Ccnd2, Tcl1a, Ccdc88a, Tgfb1, Igf2, Dab2ip, Nbn, Map3k13, Fermt2,
Areg, Rhebl1, Fam20a, Igf1, Mtcp1, Vegfa, LOC120102505, Parp6, Cdk5r2, Tpx2, Mnat1, Slc27a1, Alkal2, Axin1, Parp8, Ltk, Ghrl, Btc, Htr2a, Rad50, Egf, Rictor, Topbp1, Ccnt2, P2rx7,
Calm1, Stap1, Etaa1, Acsl1, Calm2, Alk, Gcn1, Cks2l1, Il6st, LOC134486336, Erbb3, Lgals5, Cd24, Alkal1, Cks1l, Iqgap1, Tab1, Ccnd1, Abi1, Dgkq, Adipoq, Calm3, Prkaa1, Stradb, Spry2,
Dazap2, Mlst8, Sav1, ENSRNOG00000068484, Irgm, Vldlr, Als2, Ereg, Grm5, Nrg1, Dbf4, Mapre3, Cd40lg, Ngf, Map3k12, Ccnt1, Ccnb1, Ercc6, Hbegf, Afap1l2, Ccny, Ltf, Pim1, Cnot12

GO term: protein kinase activator activity
Binds to and increases the activity of a protein kinase, an enzyme which phosphorylates a protein.
Identifier: GO:0030295
Parent terms: is a kinase activator activity; is a protein kinase regulator activity
Child terms with annotated genes: protein tyrosine kinase activator activity (33); protein serine/threonine kinase activator activity (73)
